# P00011 Blood coagulation

Organism: Homo sapiens
Source: miEAA, miRWalk Pathways mature

microRNAs (53):
hsa-miR-29c-3p, hsa-miR-145-5p, hsa-miR-30c-5p, hsa-miR-128-3p, hsa-miR-17-5p, hsa-miR-204-5p, hsa-miR-335-5p, hsa-miR-20a-5p, hsa-let-7d-5p, hsa-miR-484, hsa-miR-16-5p, hsa-let-7a-5p, hsa-miR-423-3p, hsa-miR-98-5p, hsa-miR-29a-3p, hsa-miR-15a-5p, hsa-miR-215-5p, hsa-miR-106a-5p, hsa-miR-877-3p, hsa-miR-130b-3p, hsa-miR-193b-3p, hsa-miR-26b-5p, hsa-miR-222-3p, hsa-miR-99a-5p, hsa-miR-21-5p,
hsa-miR-375-3p, hsa-miR-106b-5p, hsa-miR-192-5p, hsa-miR-7-5p, hsa-miR-155-5p, hsa-miR-101-3p, hsa-miR-3620-3p, hsa-miR-130a-3p, hsa-miR-1-3p, hsa-miR-500a-5p, hsa-miR-532-3p, hsa-miR-9-5p, hsa-miR-92a-3p, hsa-let-7b-5p, hsa-miR-143-3p, hsa-miR-301a-3p, hsa-miR-409-3p, hsa-miR-138-5p, hsa-miR-328-3p, hsa-miR-196a-5p, hsa-miR-144-3p, hsa-miR-520c-3p, hsa-miR-93-5p, hsa-miR-132-3p, hsa-miR-29b-3p,
hsa-miR-1260b, hsa-miR-124-3p, hsa-miR-23b-3p
